Organism: Macaca mulatta
Source: Gene Ontology annotations
Aspect: biological process
Evidence codes: IEA electronic annotation

Genes annotated directly (1):
- MMP12 (matrix metallopeptidase 12): involved in, IEA

GO term: negative regulation of endothelial cell-matrix adhesion
Any process that stops, prevents or reduces the frequency, rate or extent of endothelial cell-matrix adhesion.
Identifier: GO:1904905
Synonyms: down regulation of endothelial cell-matrix adhesion; down-regulation of endothelial cell-matrix adhesion; downregulation of endothelial cell-matrix adhesion
Parent terms: is a negative regulation of cell-matrix adhesion; is a regulation of endothelial cell-matrix adhesion
Regulates: negatively regulates endothelial cell-matrix adhesion
